SNC80
Homo sapiens, Probes & Drugs

Targets (8):
- PMP22 (peripheral myelin protein 22): biochemical pActivity 4.02
- OPRD1 (opioid receptor delta 1): biochemical pActivity 7.98
- KMT2A (lysine methyltransferase 2A): biochemical pActivity 5.7
- LMNA (lamin A/C): biochemical pActivity 5.2
- MEN1 (menin 1): biochemical pActivity 5.7
- FTL (ferritin light chain): biochemical pActivity 4.65
- BLM (BLM RecQ like helicase): biochemical pActivity 6.9
- OPRM1 (opioid receptor mu 1): biochemical pActivity 5.43
